GO term: sterol metabolic process
Species: Aspergillus nidulans FGSC A4
Database: Gene Ontology annotations
Description: The chemical reactions and pathways involving sterols, steroids with one or more hydroxyl groups and a hydrocarbon side-chain in the molecule.
Identifier: GO:0016125
Synonyms: sterol metabolism
Parent terms: is a steroid metabolic process
Child terms with annotated genes: ergosterol metabolic process (40); sterol biosynthetic process (41)
Aspect: biological process
Evidence codes: IBA biological aspect of ancestor; IEA electronic annotation

Genes annotated directly: involved in, IEA (6):
erg1, ANIA_00851, ANIA_03061, ANIA_07211, ANIA_05868, ANIA_09496

Genes annotated directly: involved in, IBA (5):
ANIA_00487 ANIA_01607 ANIA_01798 ANIA_04684 atg26

Further genes annotated to more specific terms (41):
ANIA_00521, ANIA_00949, ANIA_01593, ANIA_01614, ANIA_01901, ANIA_02069, ANIA_02404, ANIA_02830, ANIA_03638, ANIA_04208, ANIA_04243, ANIA_04373, ANIA_04465, ANIA_05585, ANIA_06386, ANIA_06506, ANIA_06973, ANIA_07575, ANIA_07926, ANIA_08249, ANIA_08283, ANIA_08907, ANIA_09275, ANIA_09446, ANIA_11065,
ANIA_11081, cprA, erg10B, erg12, erg13, erg2, erg24B, erg4, erg4A, erg5, erg6, erg8, erg9, hmg1, idi1, mcr1
